Organism: Homo sapiens
Source: miEAA, GO Annotations indirect mature

microRNAs (7):
hsa-miR-221-3p, hsa-let-7b-5p, hsa-miR-769-5p, hsa-miR-342-3p, hsa-miR-505-3p, hsa-miR-484, hsa-miR-92b-3p

microRNA set: C-rich strand telomeric DNA binding (GO:0061730)
